# PD227014

Organism: Homo sapiens
Source: Probes & Drugs

Targets (7):
- ALDH1A1 (aldehyde dehydrogenase 1 family member A1): biochemical pActivity 4.4
- AMPC: biochemical pActivity 5.95
- MAPT (microtubule associated protein tau): biochemical pActivity 4.5
- NPC1 (NPC intracellular cholesterol transporter 1): biochemical pActivity 5.85
- RAB9A (RAB9A, member RAS oncogene family): biochemical pActivity 6.05
- RORC (RAR related orphan receptor C): biochemical pActivity 5.0
- TIMM23 (translocase of inner mitochondrial membrane 23): biochemical pActivity 4.73
